# [protein]-3-O-(N-acetyl-D-glucosaminyl)-L-serine/L-threonine O-N-acetyl-alpha-D-glucosaminase activity

Organism: Xenopus tropicalis
Source: Gene Ontology annotations
Aspect: molecular function
Evidence codes: IBA biological aspect of ancestor; IEA electronic annotation

Catalysis of the reaction: 3-O-(N-acetyl-beta-D-glucosaminyl)-L-seryl/L-threonyl-[protein] + H2O = L-seryl//L-threonyl-[protein] + N-acetyl-D-glucosamine.

Genes annotated directly (1):
- oga (O-GlcNAcase): enables, IEA; IBA

Identifier: GO:0102571
Parent terms: is a hydrolase activity, hydrolyzing O-glycosyl compounds; is a catalytic activity, acting on a protein
